Organism: Danio rerio
Source: Gene Ontology annotations
Aspect: molecular function
Evidence codes: IBA biological aspect of ancestor; IDA direct assay

Genes annotated directly (1):
- adprm (ADP-ribose/CDP-alcohol diphosphatase, manganese dependent): enables, IDA PMID:22848751; IBA

GO term: 2',3'-cyclic-nucleotide 2'-phosphodiesterase activity
Catalysis of the reaction: nucleoside 2',3'-cyclic phosphate + H2O = nucleoside 3'-phosphate.
Identifier: GO:0008663
Parent terms: is a cyclic-nucleotide phosphodiesterase activity
